Organism: Homo sapiens
Source: ChEA3, Enrichr query co-occurrence library
Content: the 300 genes that most often appear with the factor in gene lists submitted for enrichment analysis

Co-occurring genes (297):
CACNA1A NCOA3 AURKB BHLHE40 LRIG1 CHD6 PXDN DPYSL2 HOOK2 FANCA EGR1 FZD9 MYBL2 CHEK2 PKN1 CELSR1 MRTFA ADGRB2 CDKN1A SERPINB8 PTP4A3 LHFPL3 BIRC5 TUBB3 HHAT
BCL11A LRP8 PLPPR3 GDF15 PDPK1 CCND1 PLK1 SOX11 LPAR1 MN1 ENC1 ITM2C CDCA7 DDIT4 RRM2 CAMK2N1 TUBB2B PMEPA1 NPPC NETO2 FSCN1 ETV4 DLGAP3 ANK1 HOOK1
CRIP2 DUSP6 CRMP1 BAIAP2 ATP1A3 NRXN2 PDE2A CELF5 MMP17 FOXM1 CAMK2B CKB STMN1 CAMKV MCM10 LINGO1 CPLX2 DLEC1 MKI67 UNC13A CDK5R1 TOP2A EXO1 VGF SLC8A2
NOL3 DCLK1 TRAF3 CDC20 FST ID3 RAP1GAP GINS2 FOS SYT7 DDAH1 NPTX2 OLFM1 UHRF1 KCNQ2 SMPD3 NRGN CLSPN BCL11B ADGRB1 HMGA1 UCHL1 LMNB1 NEDD4L DDR2
NPTX1 ADD2 SEMA6B DDN KCNQ5 E2F1 EGR3 CDC25A ETV5 NECTIN1 GNG4 RCOR2 DTL GINS1 POLR2D FADS1 NR4A1 DUSP4 SOX4 SOAT2 FBXL16 PSD ITPKA MGAT5B NELL2
CDH4 MLF2 CCN2 CCNA2 CCNE1 BSN ADCY1 PPP1R1B GAP43 CENPF JUN BASP1 KIF5C PRKAR1B TRAIP PIMREG VSIG2 GADD45B CHST1 AURKA ETV1 GLDC DPYSL5 BTG2 CUX2
SYNGR3 HBEGF E2F2 CDC6 POLR1B KCNMA1 ENO2 EFNB2 WWC1 RAP1GAP2 GRM4 CCND2 PKMYT1 UBE2C ANLN PCDHB16 GNG7 GPRIN1 MFSD2A RAD54L ARNT2 EGLN3 GTSE1 TTYH1 CTXN1
SLC7A5 SEMA7A MCM5 GNG2 DUSP12 BUB1 PRNP POLR1G FCHO1 CHAC1 EGR2 GNPDA1 SACK1D PSRC1 SHANK2 SGK1 CHN1 POPDC1 BDH1 EFNA2 GRIK3 NAV2 FGFR1 DBN1 GLI2
MCM7 JPH3 RASD2 NCAM1 CORO2B CELF4 LOXL2 SMAD3 INA TESC NUF2 CADPS2 USP2 ANKS1B LHX2 ASF1B COL1A1 E2F8 ADGRL1 PGBD5 LGALS12 HMGA2 PGF HELLS DPYSL4
GPRC5B SMIM29 KALRN EPHB2 KLF4 CDK1 ABCB1 KIF20A RAB15 NCS1 METAP2 SBK1 IGFBP2 IGFBP5 UBE2T MEIS2 ELAVL2 ARHGAP33 TPM1 IGFBP3 JARID2 GPT2 SLC1A4 TK1 NCOR2
ZFP36L1 PLCB1 ITPR1 NDRG4 SOCS2 RHBDL3 NRCAM LGALSL CDCA5 WNT7B PALM TRIP13 PBK TIAM1 FADS2 SERPINE1 IGFBP4 RASGRP2 HES6 S100G NFIX ID2 KIFC1 DUSP5 RGS2
DNMT3B GAD1 DLX1 PTPRU MCF2L THY1 CACNA1G PSAT1 MCM3 ATF3 NNAT SLC25A15 APBA2 MICAL2 HOMER1 CPNE5 CCNE2 ESPL1 CDH2 CORO1A CELSR3 RTN4RL1

Transcription factor: DPF1 (double PHD fingers 1)
